auditory receptor cell stereocilium organization (GO:0060088)
Rattus norvegicus, miEAA, GO Annotations indirect mature

microRNAs (2):
- rno-miR-1-3p
- rno-miR-29a-3p
